Disease: Choroid plexus carcinoma
Species: Homo sapiens
Database: Orphanet rare diseases and associated genes
Description: Choroid plexus carcinoma is a rare and highly aggressive malignant type of choroid plexus tumor occurring almost exclusively in children, presenting with cerebrospinal fluid obstruction in the lateral ventricles (most common), the fourth and third ventricles or in multiple ventricles, leading to hydrocephalus and increased intracranial pressure, and manifesting with nausea, vomiting, abnormal eye movements, gait impairment, seizures and enlarged head circumference.
Identifier: ORPHA:251899
Parent terms: is a Choroid plexus tumor; is a Pediatric nervous system cancer

Associated genes (1):
- TP53 (tumor protein p53): disease-causing germline mutation(s), PMID:21445348
